maxillary segment
Drosophila melanogaster, Alliance of Genome Resources curated wild-type expression

Second gnathal segment, between the mandibular and labial segments. In the adult, it has a paired apodeme and a paired appendage, the maxillary palpus.

Identifier: FBbt:00000013
Parent terms: is a gnathal segment
Child terms with annotated genes: embryonic maxillary segment (79); larval maxillary segment (40); adult maxillary segment (63); apodeme of rostrum-haustellum joint (1)

Genes expressed here (12):
- gt (giant): (embryonic stage, immunohistochemistry) PMID:1716553
- Ser (Serrate): (embryonic stage, protein expression) PMID:1840519; (embryonic stage, RNA in situ) PMID:2125287; 1 more
- psq (pipsqueak): (late embryonic stage, RNA in situ) PMID:8557044
- Wnt2 (Wnt oncogene analog 2): (embryonic stage 10, northern) PMID:1425336
- Wnt5 (Wnt oncogene analog 5): (embryonic stage 10, transcript expression) PMID:1358729; (embryonic stage 9, transcript expression) PMID:1358729; 2 more
- Dll (Distal-less): (extended germ band stage, protein expression) PMID:1358457
- Dfd (Deformed): (embryonic stage 7, immunohistochemistry) PMID:1976085; (embryonic stage 11, in situ reporter); 9 more
- vn (vein): (embryonic stage, RNA in situ) PMID:8824589
- pnt (pointed): (embryonic stage, RNA in situ) PMID:8223245
- otk (off-track): (embryonic stage 12, immunohistochemistry) PMID:1371458
- Scr (Sex combs reduced): (embryonic stage 12, immunohistochemistry) PMID:2892760; (embryonic stage 11, immunohistochemistry) PMID:2892760
- hh (hedgehog): (embryonic stage, RNA in situ) PMID:1280560; (embryonic stage 5, RNA in situ) PMID:1394430

Further genes annotated to more specific terms (168):
to, tgo, Or46a, CG7300, hth, dsx, CG6847, Ggamma1, CG11883, anox, rau, mir-279, IFT46, Gr32a, Ir76b, Obp19d, ap, CG14868, Fas1, Optix, Ir7g, Or63a, Gr21a, Ggamma30A, Eaat2,
rpr, Gbeta13F, DCX-EMAP, Gr28a, Or33c, nan, Desat1, HGTX, en, Or30a, CG18675, shg, Or59c, Gr66a, Or23a, Gr28b, trol, ds, TwdlE, kraken, ss, ppk10, Obp56d, Ir7b, sNPF,
qsm, Agps, jing, dnd, krz, CG31036, pdm3, ppk11, Atg13, Cp110, sens, Obp56e, Obp57a, Ir94e, Ir7d, Gr22e, Ten-m, sd, SP1029, TfAP-2, alka, Obp57c, apt, pb, CG6569,
Or85c, Desi, Or85e, CG9135, ppk13, CG14253, Obp57b, rst, scrib, ase, Orco, Con, gcm2, Itpr, lncRNA:sphinx, ChAT, qtc, Ir60c, Cyp4d21, Or42a, Galphas, Taldo, pdm2, KrT95D, CG3618,
CG4133, al, CG10064, Obp56b, ppk6, tld, toe, onecut, Or49a, pros, GABA-B-R2, Ir94h, Obp56g, Lim1, sano, cpo, ChT, Ir25a, Picot, CG11409, Flo1, ATP7, disco, Obp99b, twz,
nocte, Gr2a, rn, CG32137, Nup205, Mvl, aos, Dnaaf6, psidin, 18w, Ir7e, Ret, nw, vvl, nrm, CG3961, ato, croc, ppk19, ptc, Rab3, alpha-Man-Ia, sv, Or71a, B-H1,
Galphao, Cpr65Ec, cta, Or85d, fd96Ca, Galphaq, Gdi, bru3, CG12911, aop, Wnt6, Ir56c, CG33111, Gbeta5, cnc, FucT6, prd, CG7381
